GO term: positive regulation of apoptotic signaling pathway
Species: Caenorhabditis elegans
Database: Gene Ontology annotations
Description: Any process that activates or increases the frequency, rate or extent of apoptotic signaling pathway.
Identifier: GO:2001235
Synonyms: positive regulation of apoptotic signalling pathway
Parent terms: is a positive regulation of signal transduction; is a positive regulation of apoptotic process; is a regulation of apoptotic signaling pathway
Regulates: positively regulates apoptotic signaling pathway
Child terms with annotated genes: positive regulation of intrinsic apoptotic signaling pathway (1)
Aspect: biological process
Evidence codes: IBA biological aspect of ancestor

Genes annotated directly (1):
- rps-3 (Small ribosomal subunit protein uS3): involved in, IBA

Further genes annotated to more specific terms (1):
nck-1
